ruffle
Homo sapiens, Harmonizome dataset GO Cellular Component Annotations 2015

Projection at the leading edge of a crawling cell; the protrusions are supported by a microfilament meshwork. (Gene Ontology, GO_0001726)

Link: http://amigo.geneontology.org/amigo/term/GO:0001726
Set type: cellular component

Genes (87):
ACTN1, ALS2, AMOT, ANXA2, ARAP3, ARF6, ARFIP2, ARHGAP1, ARHGEF26, ARHGEF7, ASAP3, ATP6V1B2, BAIAP2, BCAR1, CD2AP, CDK6, CIT, CLIP1, COBL, CTTN, CYFIP1, CYTH3, DBNL, EZR, FGD1,
FGD2, FGD3, FGD4, FGD5, FGD6, FRMD4B, GAS7, GSN, INPP5E, INPP5J, INPP5K, ITGA5, ITGB1, ITGB1BP1, KIF18A, KLHL2, KLHL41, LAYN, LCP1, MEFV, MKLN1, MTM1, MTMR14, MTSS1, MYADM,
MYH9, MYO10, MYO1C, MYO5A, MYO6, MYO9B, NHERF1, PAK1, PALLD, PARD6A, PDLIM7, PDPN, PLCG1, PODXL, PSD, PTK6, RAB22A, RAB5A, RASA1, RDX, RINL, ROCK1, S100A11, S100A6, S100B,
SAMSN1, SH2B2, SNX5, SNX9, TESC, TLN1, TLN2, TNFRSF12A, TRPM7, VIL1, WASF2, WIPF1
